ROM1 (Homo sapiens): relations recorded in curated interaction databases

ROM1 interacts with CYP4F2 (IntAct) [PMID 32296183]; MYG1 (IntAct) [PMID 32296183]; ORMDL3 (IntAct/BioGRID) [PMID 32296183]; PHGDH (IntAct/BioGRID) [PMID 25036637]; PRPH2 (HPRD) [PMID 11641407]; SPTLC2 (IntAct/BioGRID) [PMID 28514442].